Factor: ZNF713 (zinc finger protein 713)
Species: Homo sapiens
Database: ChIP-Atlas target genes
Method: ChIP-seq peaks within 1 kb of the transcription start site, averaged over public experiments; at most 1,000 genes are listed

Genes ranked by mean peak score (800):
NPAS4, IQSEC3, XKR7, MTRNR2L2, MTRNR2L8, HTR5A, BARHL1, RAB37, RANBP3, CHGB, CELSR3, CPLX2, L1CAM, STX16, ABCC6, NTSR2, SRRM3, LRRC59, H4C12, DDX1, ZFP1, MED23, ZNF337, HEATR5A, PPP1CB,
DPY19L4, LHFPL5, HEMK2, RABGGTA, HECTD1, DTD2, RAB5IF, IPO4, KANSL3, NRL, DCAF11, MRPL40, HIRA, POLR2J3, TMEM230, XRN2, COPS8, GMCL1, FITM2, VPS16, PCED1A, EIF4A3, TBL3, LTV1, SCNN1G,
GEMIN2, PMS2, AIMP2, GOT2, MCOLN1, NCOA5, SCFD1, IFT38, TINF2, SNRPB, SF3A3, RPS6, RANBP2, PLEKHM3, C19orf53, DYNLT2, PSMF1, ERMARD, LDAH, USPL1, RWDD1, IRF9, HMGB1, FAM227B, DTWD1,
SNRPB2, HDAC4, NSFL1C, CCNL1, LUC7L, FRA10AC1, EFCAB13, PRICKLE4, FRS3, BRMS1L, SMIM26, NEURL2, MARCHF7, GCFC2, CTSA, ZNF292, OLA1, ARL8B, SECISBP2L, UBR2, CDIP1, SLC30A6, SLC25A21, IKZF3, GORASP2,
ANKAR, NOL7, SPATC1L, RBM28, NDUFAF5, ESF1, ABT1, MFF, WDR35, CDK5RAP1, STAT1, RARS1, NME1-NME2, NME1, MFAP3, FAM114A2, MYH7B, MCAT, GSS, AGPS, RSPH3, MRPS35, CASC3, TRIP4, FAM177A1,
WFDC3, PPP1R3D, FAM217B, DNTTIP1, CIAO3, CFL2, DCP1A, CHD8, CCDC66, RTF2, KCNH1, THOC3, DHRS4L2, RBM45, NDUFS7, H4C15, H4C14, DDX19A, ZNF23, RPS15, PBLD, MRPL17, HNRNPH3, NHLRC1, EXOC2,
AATF, POLR3E, NOB1, G2E3, AAR2, SNX17, EIF2B4, SLC36A1, ANKRD36C, SNAP25, CCDC92B, ANKRD36, TBC1D19, MDP1, PLD6, NBPF1, LSM5, VTA1, NMBR, SF3B6, PHF1, FAM228B, E2F6, WTAP, STK4,
SOD2, SNF8, CRBN, CNEP1R1, PET117, KAT14, GINS3, NPPB, NOL11, FAM133B, STX18, TCFL5, MRTFB, METTL9, TRMT6, MCM8, SCAND1, FOXJ3, RHOT2, UGGT1, GTF2H2C_2, GTF2H2, CWC25, CHRNB2, C14orf119,
ACIN1, MRPL58, FBXO4, EPHA10, UBOX5, FASTKD5, ALKBH2, KDM8, NUF2, NDUFAB1, SPAG16, NAA20, DR1, DDX18, ALG1, PCNA, PTDSS1, PARL, MTERF3, MTERF1, NUS1, ZNG1A, RPL5, C1orf53, ING5,
SVIP, RPTOR, KDM1A, DHDDS, PRMT5, KHK, GINS1, ATXN1L, PDS5A, DPH6, SF3A2, PLEKHJ1, ROMO1, NFS1, GOPC, CCDC88A, NDUFA10, SLC39A3, PGRMC2, MRPL52, MIPOL1, G6PC3, FAM120B, TTLL4, TPH2,
SAR1B, MTIF2, FMNL3, DDX46, INTS12, GSTCD, THTPA, MRPS31, STMP1, COG7, ZCCHC9, MAPK8IP3, SOX12, FUS, ARFGAP3, MTBP, MRPL13, LAMP1, KCTD5, GTF2H3, EIF2B1, WDR43, CCDC43, PIGU, NECAP2,
EIF2B3, ADPRS, ZNF165, OXSM, NGLY1, CDC73, ATP5F1E, ARL6IP1, EIF3CL, EIF3C, VPS29, RAD9B, DDX19B, TMEM242, RLF, KIF16B, AHI1, TMEM248, POLR3B, NDUFAF1, CC2D1A, BRME1, SAYSD1, RTEL1, OGDHL,
NUP107, GTF3C3, DTX2, ATP6V0D1, AP3S2, YARS1, S100PBP, RFC1, RAD50, MAP1LC3B, HAAO, GNPDA2, FBXO31, CCNC, UQCRC1, SCGN, BBS7, TMEM186, TBCD, PMM2, METTL5, USP42, LEMD3, ZFR, RRN3,
HBS1L, ASB6, RBM18, MRRF, AP1G2, PWP2, LOC102724159, EXD2, DNAJC24, DCDC1, CCAR2, SNRPD1, PTPRS, PRKDC, NOP9, MCM4, DHRS1, MTF2, MAPK6, FANCD2, ZNF843, TTC23L, TSN, ANAPC11, ALYREF,
NUDT15, MTHFSD, MNAT1, EIF2S2, IDH3B, EPRS1, TAF7, SMIM8, PCMTD2, CBFA2T2, C17orf75, TTPAL, TAB1, WDR36, TDP2, RIOK1, NDUFB10, HOMEZ, H4C2, ENOSF1, DHX8, CPSF1, CAGE1, ALCAM, ACOT13,
ACBD6, SPRYD4, PPP4R3B, POMP, ASCC3, RPL37A, NEU4, LRRC37A3, LDHA, GSPT1, ATAD2B, KAT5, CHMP4B, RPL38, RPL10A, MMADHC, ESYT3, COCH, CERS6, BPGM, BAIAP2, ATP5MJ, SLC44A1, HSF2, ZNF451,
WASHC2C, RNF130, RASSF1, NSG2, MRPL44, LINGO1, GPN2, CPPED1, COMMD1, CETN3, RBM12, PRICKLE1, MRPS18C, METTL21A, MAK16, HELQ, GSTA4, GPT2, GOSR1, CPNE1, TPRKB, STAU1, PGS1, OPA1, HIGD2B,
DDX27, BBS4, UBE2Q1, TCTN1, POLR3D, PALB2, MTHFD2L, DRG2, DCTN5, BRF2, BCL2L13, SEC31A, RPS7, RPL37, NT5C, NCOA3, IFT172, FOXN2, ZBTB9, TIPARP, PIGH, DENND4A, CPNE4, AP5S1, ZSWIM1,
VARS1, TRPC4AP, TM9SF1, MRO, HBQ1, CTR9, ABHD4, ABCA3, TIGD1, POLE4, MARCHF8, HEXD, GGACT, FARSB, ENTPD6, EIF4E2, EAPP, DNAH14, ATRN, UTP3, UCKL1, ZC3H6, WDR48, SLC35F5, SCN11A,
RALGAPA1, KCTD18, H4C11, ERCC5, CLK3, TRA2B, TOMM34, STK38L, SNRPC, PRRT1B, NCK1, MTCH1, MRPS23, MED9, CC2D1B, C5orf24, C16orf46, TMEM106B, RPL27, MESP2, FIGNL1, EXOG, CCDC34, CCDC107, ZNF408,
SLC35A3, SGF29, SEC14L1, PCNX4, NDUFS3, KDM3A, KBTBD4, IMPA1, CAAP1, ARHGAP1, ZNF696, TMX3, TMEM222, SRSF1, NAT10, MRPL45, CMTR2, CCDC102B, BMS1, AMZ2, TOR1AIP1, RMND5A, GMNN, FBXO33, EFTUD2,
CDPF1, DNAAF19, THUMPD1, RNF8, NUP160, EEF2K, EBAG9, CAMLG, USP4, TSEN15, SERF1B, SERF1A, RSL1D1, PMVK, NUP93, ZBED8L, EIF2D, DUS2, DHRS4, DDX28, TMEM182, MTHFS, MSL2, MOGS, SLC67A2,
MAP2K2, ARHGEF39, STK25, NUP153, MEAK7, MBTPS1, HEATR3, DUS1L, UBE2Z, TPD52L2, TAF1B, NET1, LAMTOR5, IQCH, IFT52, CKLF-CMTM1, CKLF, AAGAB, USP15, TMX4, ERLN, NPRL3, FGFR4, DTWD2, DNAJA2,
ATG7, TRIM74, SMPD4, NOTCH2NLC, MZT2B, LOC389831, DNPH1, ANKRD46, ZNF341, TRAPPC6B, HM13, HEXA, FKTN, DCXR, COPS7A, CDC42, CIMIP6, ZNF248, THAP7, MRPS17, MDM4, IVD, DUS3L, COPS7B, BNIP3L,
ZNF84, ZNF181, VPS35L, TTC9C, SRP54, SLC5A9, RNF216, RNF166, QTRT2, IPO13, IFNGR1, HNRNPUL2, H4C3, SLX9, EIF3D, CTU2, CCDC191, ZNF180, SLC38A12, RPS15A, NUBP1, NAT9, MRPS2, MIEN1, PIERCE1,
ACTR5, NOAZFP, TOGARAM1, TMEM217, TMEM115, TBC1D22B, RMDN2, MRS2, MRPL38, KLHL28, ACOX3, POMGNT2, PHF3, NIP7, LONP2, COG8, ABCC11, RCE1, PKIG, CDCA7, TBC1D13, STK16, PC, MRPS26, MCM9,
GLB1L, FAM149B1, ECD, DDX5, CEP295, RRM2B, RPS6KL1, OGDH, MOB4, HDDC2, H3C3, DYNLRB2, DUSP18, CCDC150, UBR4, TRAPPC11, RWDD4, RAB24, PYROXD2, PRKAR1A, PRELID1, PDXDC1, MRFAP1, SCAND3, UQCC1,
SRP68, SLC25A36, RDH14, PCBP2, NUP85, NHEJ1, LENG8, KATNA1, IL18R1, GZF1, ERCC4, ECI1, CHEK1, CCDC59, ARL5A, ZSCAN12, SCAF11, RNMT, PNP, OSGEP, MAD1L1, MIMS1, DSTN, DPP8, DBI,
C2orf76, BFSP1, APEX1, ZNF527, ZNF391, SPOP, RNF149, PSPH, EDEM2, CZIB, CTNNBL1, CCT6A, ZNG1B, ZNF778, ZNF286A, VPS33A, STXBP6, PRR3, NAGK, MRPL39, GNL1, CSTF1, AURKA, TOMM7, STAM2,
PDRG1, HINT3, DUSP28, APMAP, ANKMY1, ZNF219, ZBTB45, TVP23B, MIA2, LSM2, DLAT, DCP1B, COX16, CCDC83, TNS1, SRGAP1, PHF20, GCA, AIP, TOB2, MBIP, HCFC2, GLT8D2, GATD3B, GATD3,
F7, ESYT2, EMC8, EIF1, COX4I1, C7orf25, ZFYVE27, XYLB, UTP15, UQCC2, ANKRA2, CLK1, ABCF1, WBP2, COQ10A, TTC31, HSPE1-MOB4, HSPE1, HSPD1, CRNKL1, CFAP61, CCT4, CCDC142, AGMAT, SF3A1,
NARS1, DHRS7, CXXC1, CCDC157, ZSCAN30, SSNA1, SPTBN1, RCCD1, PDIA5, KPTN, ANAPC2, RFC4, PNPT1, CEP135, BCL2L2-PABPN1, BCL2L2, MEMO1, ZSCAN25, PMS1, ORMDL1, KIAA1191, EID2B, ANAPC1, OSBPL8, CFDP1
